Organism: Homo sapiens
Source: ChEA3 tissue library, innate immunity
Content: genes co-expressed with the factor in samples of this tissue

Co-expressed genes (300):
ZNF613, CCR9, SEPTIN7P6, RP11-927P21.12, RPL7P52, COX7BP2, MYO1H, GUSBP4, RP11-347C12.12, DCLRE1CP1, BOLA2P3, XIRP2, AAAS, CSN1S2AP, RP11-57A24.2, FGFR3P5, RP11-552J9.14, LARP7P4, RP11-208G20.3, LY6G6F, ANKRD55, RP11-44K6.5, OR4A46P, MRPS21P2, RP11-57G10.1,
RP11-346C16.6, RP11-344N17.13, OR2G3, RP11-508N12.3, MRGPRE, RP5-1003J2.4, MTND1P35, RP11-621H8.1, RP11-578F21.3, RP11-30L15.4, MKRN6P, CNN2P2, RPL7P29, AC093166.1, CTC-412M14.5, TIGD2, OCM, PRELID1P3, RP11-15E1.6, RP11-59O2.1, HLA-DQB2, ADAM1A, CTD-2245F17.3, RPL7P31, KRT18P5,
RP11-381O7.3, RP1-179N16.3, PDLIM1P1, CCDC190, RPL6P7, RP11-527L4.9, AKR1B1P7, ATP5PBP1, DUX4L34, SMPDL3B, CCDC77, GPR174, RS1, ZNF541, ZNF433, RPS17P13, RP11-313M3.1, RPL23AP11, RP11-457K10.2, PMPCAP1, RP11-449H3.1, RPL23AP32, RP11-494K3.2, FAM221B, FP325317.1,
RP11-5N19.3, AC105402.3, PRIMPOL, SMG1P5, PCDHB19P, RP11-164H5.1, TASP1, ZNF234, NIFKP3, PMS2P6, RPL35AP32, NIP7P3, RP11-972K6.1, RP11-467L19.8, RPS23P6, FTLP14, RPL12P16, RP11-21G15.1, FCF1P2, KRT18P57, SAP18P3, PIK3R6, RP11-170M17.2, RP11-501C14.7, SPATA24,
KATNBL1P6, CCR6, KRT18P59, AC073464.7, LDHAP2, RP11-403F21.4, YIPF7, ZNF586, PIGS, SMIM18, ALPP, OSGEP, TSEN2, RCC2P7, TTI2, FAM110A, BTF3P5, ANKRD20A2P, RP4-814D15.2, RP11-228M15.1, TPO, AC093642.5, RP11-126F18.2, LGALS9C, S100B,
GMCL1, RP11-259P15.4, ZNF346, RP11-637O19.3, GPR82, C19orf33, INPP5B, RDM1, RP1-27O5.3, DENND10, ZNF175, RPL21P1, ST6GALNAC1, NUP210L, ANKRD20A1, RP11-407P15.1, DSCR8, GSTA9P, FBXO8, RNF216, INPP4B, ASCL4, RPS2P28, ZNF705A, RPL23AP25,
ADAMTS13, RDH8, CLDN19, CTR9, RP11-392E22.5, NBR2, C11orf65, CLPB, CAMKMT, AC138649.1, COQ5, GBA1LP, AC024937.2, ACTG1P10, BTN2A2, LETMD1, RP11-208G20.2, TIPE2, HORMAD1, TASL, RP11-236F9.2, AC004967.7, ATE1, SLC38A4, MCCC1,
POLE3, SULT6B1, HNRNPA1P10, ZSCAN2, STAB2, RP11-256K7.1, ANKRD44, LIAS, SRBD1, LGALS9B, RP11-288G3.4, PDZD9, AC109631.1, GIT2, POFUT3, MTCO2P11, ERICH6, LDAH, TPM3P8, TMF1, TESMIN, TMEM131L, PCGF6, CYP4F29P, GNGT2,
CARM1LP, RAD51B, CTC-493P15.2, ANKRD18EP, ZP2, RP11-77K12.5, DDX20, LTB, MRRF, GEMIN2, TSTD3P, AL513412.1, SSR1, HLA-DOB, RRH, ZSCAN32, RPS12P23, PRSS8, TNRC18P3, OAZ2, TMEM232, AC254944.1, CX3CR1, ERVFRD-1, RP11-618N24.1,
RP11-339A7.1, COG2, ACTG1P24, RP13-401N8.3, NAT1, HNRNPA1P71, CCDC126, KB-226F1.4, MRPS18B, SIRAL1, ZNF14, FAM185BP, DUX4L37, TYRO3P, AP4B1, RBL1, ZNF100, ZNF557, CNOT8, GSKIP, ZNF18, CYSLTR2, NSFP1, MYCBP, PIBF1,
RPL7P36, CLRN1, AKAP10, H2AZP1, MOSPD2, REXO1L6P, AC096949.1, RP11-574E24.3, ACTR3C, RBM45, TSNAX, FAM53A, KARS1P1, CYP4F32P, ATG5, SPMIP8, TFB1M, NDRG2, TMEM39B, CPPED1, PNPLA4, SETX, SIM2, EEF2KMT, AKR7A2,
ACSF3, SMAGP, DUX4L50, ABRAXAS1, CCNDBP1, SCLT1, RP11-382D8.5, SPACA9, PEX2, AC016292.3, SNX5, NAPEPLD, CAT, TATDN3, CDC40, ZNF680, MFSD8, TRAPPC11, ZNF124, ZNF41, CNBP, HENMT1, FUNDC2P4, TMEM156, CXCR3

Transcription factor: ZNF564 (zinc finger protein 564)
